Driver genes in PCM
Homo sapiens, IntOGen compendium of mutational cancer drivers

Parent terms: is a Cancer driver genes, all tumour types

Drivers (53):
- TENT5C (terminal nucleotidyltransferase 5C): activating, (6% of 98 samples, CBIOP_WXS_MM_BROAD_TREAT) | loss of function, (9% of 91 samples, CBIOP_WXS_MM_BROAD_UNTREAT); (8% of 933 samples, OTHER_WGS_MM_NATLEUK2018)
- BRAF (B-Raf proto-oncogene, serine/threonine kinase): activating, (8% of 98 samples, CBIOP_WXS_MM_BROAD_TREAT); (3% of 91 samples, CBIOP_WXS_MM_BROAD_UNTREAT); 1 more
- SF3B1 (splicing factor 3b subunit 1): activating, (1% of 933 samples, OTHER_WGS_MM_NATLEUK2018)
- PIM1 (Pim-1 proto-oncogene, serine/threonine kinase): activating, (2% of 933 samples, OTHER_WGS_MM_NATLEUK2018)
- LRP1B (LDL receptor related protein 1B): ambiguous mode, (8% of 91 samples, CBIOP_WXS_MM_BROAD_UNTREAT)
- SETD2 (SET domain containing 2, histone lysine methyltransferase): loss of function, (3% of 933 samples, OTHER_WGS_MM_NATLEUK2018)
- KDM5C (lysine demethylase 5C): loss of function, (2% of 91 samples, CBIOP_WXS_MM_BROAD_UNTREAT)
- IKBKB (inhibitor of nuclear factor kappa B kinase subunit beta): activating, (1% of 933 samples, OTHER_WGS_MM_NATLEUK2018)
- SAMHD1 (SAM and HD domain containing deoxynucleoside triphosphate triphosphohydrolase 1): loss of function, (2% of 933 samples, OTHER_WGS_MM_NATLEUK2018)
- NSD2 (nuclear receptor binding SET domain protein 2): activating, (3% of 91 samples, CBIOP_WXS_MM_BROAD_UNTREAT)
- EFTUD2 (elongation factor Tu GTP binding domain containing 2): activating, (1% of 933 samples, OTHER_WGS_MM_NATLEUK2018)
- PABPC1 (poly(A) binding protein cytoplasmic 1): activating, (3% of 933 samples, OTHER_WGS_MM_NATLEUK2018)
- CCND1 (cyclin D1): activating, (5% of 98 samples, CBIOP_WXS_MM_BROAD_TREAT); (3% of 933 samples, OTHER_WGS_MM_NATLEUK2018)
- PRDM1 (PR/SET domain 1): activating, (4% of 98 samples, CBIOP_WXS_MM_BROAD_TREAT) | loss of function, (2% of 933 samples, OTHER_WGS_MM_NATLEUK2018)
- EGFR (epidermal growth factor receptor): activating, (4% of 91 samples, CBIOP_WXS_MM_BROAD_UNTREAT)
- FGFR3 (fibroblast growth factor receptor 3): activating, (4% of 91 samples, CBIOP_WXS_MM_BROAD_UNTREAT); (3% of 933 samples, OTHER_WGS_MM_NATLEUK2018)
- IRF1 (interferon regulatory factor 1): loss of function, (1% of 933 samples, OTHER_WGS_MM_NATLEUK2018)
- SP140 (SP140 nuclear body protein): loss of function, (3% of 933 samples, OTHER_WGS_MM_NATLEUK2018)
- RPS3A (ribosomal protein S3A): activating, (1% of 933 samples, OTHER_WGS_MM_NATLEUK2018)
- IRF4 (interferon regulatory factor 4): activating, (3% of 98 samples, CBIOP_WXS_MM_BROAD_TREAT); (2% of 933 samples, OTHER_WGS_MM_NATLEUK2018)
- RB1 (RB transcriptional corepressor 1): loss of function, (1% of 933 samples, OTHER_WGS_MM_NATLEUK2018)
- MAF (MAF bZIP transcription factor): activating, (2% of 91 samples, CBIOP_WXS_MM_BROAD_UNTREAT)
- TET2 (tet methylcytosine dioxygenase 2): loss of function, (1% of 933 samples, OTHER_WGS_MM_NATLEUK2018)
- USP7 (ubiquitin specific peptidase 7): loss of function, (1% of 933 samples, OTHER_WGS_MM_NATLEUK2018)
- ADAMTS9 (ADAM metallopeptidase with thrombospondin type 1 motif 9): loss of function, (4% of 91 samples, CBIOP_WXS_MM_BROAD_UNTREAT)
- CDKN1B (cyclin dependent kinase inhibitor 1B): loss of function, (3% of 91 samples, CBIOP_WXS_MM_BROAD_UNTREAT); (1% of 933 samples, OTHER_WGS_MM_NATLEUK2018)
- RPL10 (ribosomal protein L10): activating, (2% of 933 samples, OTHER_WGS_MM_NATLEUK2018)
- ZFHX3 (zinc finger homeobox 3): loss of function, (4% of 98 samples, CBIOP_WXS_MM_BROAD_TREAT)
- PRKD2 (protein kinase D2): activating, (3% of 933 samples, OTHER_WGS_MM_NATLEUK2018)
- IRAK1 (interleukin 1 receptor associated kinase 1): loss of function, (1% of 933 samples, OTHER_WGS_MM_NATLEUK2018)
- TP53 (tumor protein p53): loss of function, (6% of 98 samples, CBIOP_WXS_MM_BROAD_TREAT); (9% of 91 samples, CBIOP_WXS_MM_BROAD_UNTREAT); 1 more
- COL1A1 (collagen type I alpha 1 chain): activating, (2% of 91 samples, CBIOP_WXS_MM_BROAD_UNTREAT)
- ATM (ATM serine/threonine kinase): activating, (3% of 933 samples, OTHER_WGS_MM_NATLEUK2018)
- MAP3K1 (mitogen-activated protein kinase kinase kinase 1): loss of function, (0% of 933 samples, OTHER_WGS_MM_NATLEUK2018)
- BTG1 (BTG anti-proliferation factor 1): loss of function, (2% of 933 samples, OTHER_WGS_MM_NATLEUK2018)
- IDH1 (isocitrate dehydrogenase (NADP(+)) 1): activating, (2% of 98 samples, CBIOP_WXS_MM_BROAD_TREAT); (0% of 933 samples, OTHER_WGS_MM_NATLEUK2018)
- PARP4 (poly(ADP-ribose) polymerase family member 4): activating, (2% of 933 samples, OTHER_WGS_MM_NATLEUK2018)
- CXCR4 (C-X-C motif chemokine receptor 4): loss of function, (2% of 98 samples, CBIOP_WXS_MM_BROAD_TREAT)
- DNMT3A (DNA methyltransferase 3 alpha): loss of function, (1% of 933 samples, OTHER_WGS_MM_NATLEUK2018)
- USP8 (ubiquitin specific peptidase 8): activating, (1% of 933 samples, OTHER_WGS_MM_NATLEUK2018)
- AR (androgen receptor): loss of function, (1% of 933 samples, OTHER_WGS_MM_NATLEUK2018)
- PRDM16 (PR/SET domain 16): ambiguous mode, (1% of 933 samples, OTHER_WGS_MM_NATLEUK2018)
- KRAS (KRas proto-oncogene, GTPase): activating, (28% of 98 samples, CBIOP_WXS_MM_BROAD_TREAT); (15% of 91 samples, CBIOP_WXS_MM_BROAD_UNTREAT); 1 more
- NRAS (NRAS proto-oncogene, GTPase): activating, (18% of 98 samples, CBIOP_WXS_MM_BROAD_TREAT); (18% of 91 samples, CBIOP_WXS_MM_BROAD_UNTREAT); 1 more
- TRAF3 (TNF receptor associated factor 3): loss of function, (4% of 91 samples, CBIOP_WXS_MM_BROAD_UNTREAT)
- DIS3 (DIS3 exosome endoribonuclease and 3'-5' exoribonuclease): activating, (10% of 98 samples, CBIOP_WXS_MM_BROAD_TREAT)
- ZEB1 (zinc finger E-box binding homeobox 1): loss of function, (1% of 933 samples, OTHER_WGS_MM_NATLEUK2018)
- ARHGAP5 (Rho GTPase activating protein 5): loss of function, (2% of 91 samples, CBIOP_WXS_MM_BROAD_UNTREAT) | activating, (1% of 933 samples, OTHER_WGS_MM_NATLEUK2018)
- MAX (MYC associated transcriptional regulator X): activating, (3% of 98 samples, CBIOP_WXS_MM_BROAD_TREAT) | loss of function, (3% of 933 samples, OTHER_WGS_MM_NATLEUK2018)
- CYLD (CYLD lysine 63 deubiquitinase): loss of function, (2% of 933 samples, OTHER_WGS_MM_NATLEUK2018)
- NFKBIA (NFKB inhibitor alpha): loss of function, (2% of 933 samples, OTHER_WGS_MM_NATLEUK2018)
- PTPN11 (protein tyrosine phosphatase non-receptor type 11): activating, (2% of 933 samples, OTHER_WGS_MM_NATLEUK2018)
- BCL7A (BAF chromatin remodeling complex subunit BCL7A): activating, (2% of 933 samples, OTHER_WGS_MM_NATLEUK2018)
